Disease: Charcot-Marie-Tooth disease type 4A
Species: Rattus norvegicus
Database: Alliance of Genome Resources disease annotations
Description: A Charcot-Marie-Tooth disease type 4 that has material basis in mutation in the gene encoding ganglioside-induced differentiation-associated protein-1 (GDAP1) on chromosome 8q21.
Identifier: DOID:0110185
Synonyms: Charcot-Marie-Tooth disease, demyelinating, autosomal recessive, type 4A; Charcot-Marie-Tooth disease, demyelinating, type 4A; Charcot-Marie-Tooth neuropathy type 4A; CMT4A
Parent terms: is a Charcot-Marie-Tooth disease type 4; is a autosomal recessive disease
Evidence codes: IEA electronic annotation

Associated genes (1):
- Gdap1 (ganglioside-induced differentiation-associated-protein 1): implicated via orthology, IEA based on GDAP1 (Hsa)
